Gene set: GOBP_RESPONSE_TO_FORSKOLIN
Species: Homo sapiens
Database: MSigDB 2026.2.Hs, GO biological process
Description: response to forskolin
Exact source: GO:1904321

Members (16):
JUND, CFTR, ADCY5, CREB1, RAP1A, ADCY1, AHR, MIR342, ADCY6, ADCY2, SLC5A5, FOS, GNAI1, ADCY8, ADCY3, PIM3
